Factor: Olig2 (oligodendrocyte transcription factor 2)
Species: Rattus norvegicus
Database: ChIP-Atlas target genes
Method: ChIP-seq peaks within 1 kb of the transcription start site, averaged over public experiments; at most 1,000 genes are listed

Genes ranked by mean peak score (177):
Vwa5b1, Dglucy, Cfap410, Olfml1, Xpr1, G0s2, Rap1gds1, Cmtm5, Slc35c2, Mrpl34, Abhd8, Smim5, Crb1, Tfap4, Ube2g2, Brap, Atg2a, Sez6l, Elovl7, Clip1, Tmtc4, Gnaq, Slc25a10, Rasgrp3, Rbm22,
Fn1, Syt4, Psapl1, St8sia5, Clasp2, Pomt2, Gstz1, Pde4b, Pde4d, Eml2, Bcl9, Sag, Tpd52l2, Tceal9, Fxyd3, Fam110a, Ankrd6, Cntn6, Uggt1, Htr2b, Ptk7, Prom1, Arpc5l, Tlr12, Snx9,
Shisa4, Pnrc1, Tspan11, Comtd1, Uts2b, Ppp2r2b, Usf1, Ubn2, Tp63, Ccng1, Ttr, Phyhd1, Pcbp4, Iba57, Plcd4, Wscd1, Zfp652, Prdx3, Eloa2l, Tmem98, Afdn, Nufip1, Gpalpp1, Txndc9, Eif5b,
Smg5l1, Tubb4a, Slc33a2, Dusp6, Dusp11, Fhl4, Chrng, Tmem184c, Ninj1, Gid8, Ccdc89, Abcg2, Cimip7, Wdpcp, Mdh1, Pbld1, Cd38, Tf, Cfap95, Pnma8b, Serpinb1a, Sppl2b, Idh1, Sema4g, Myt1,
Gadd45a, Srrm4, Pdap1, B3galt2, Sumo1, Sox13, Lrif1, Gamt, Fasn, Vat1, Tcf12, Zfp24, Tmbim1, Osbp2, Azin1, Wdfy2, Actr1a, Rnf130, Aldoc, Tsku, Klk6, Cacna2d4, Rhoj, Evi2a, Cbx3,
Myh14, Ube2d1, Bpifa5, B4galt5, Or10d5jl, Gcnt1, Cdk20, Slc2a5, Nfkbia, Gabarap, Mok, Fcgr2a, C16h10orf53, Wwp2, Napsa, Mks1, Cyp2u1, Aspa, Sema6d, Fsaf1, 2510039O18Rikl, Gnpat, Psat1, Mapkapk5, Pc,
Zfp91, Nipa1, Myoz2, Atosb, Dnlz, A3galt2, Lims1, Csdc2, Ptcd2, Mrps27, Slx9, Thoc1, Lrp3, Zbtb18, Nceh1, Arhgap18, Aplp2, Adhfe1, Svil, Alg3, Ptger2, Atg16l2, Hapln2, Wipi1, Amd1,
Tp53rkb, Cacna1c
